Organism: Homo sapiens
Source: Harmonizome dataset InterPro Predicted Protein Domain Annotations
Set type: protein domain
Association: protein-protein domain associations by sequence similarity to domain signatures
Measurement: association by computational motif search

Genes (8):
RPL24, RSL24D1, ZMYM1, ZMYM2, ZMYM3, ZMYM4, ZMYM5, ZMYM6

Gene list: TRASH domain
Link: https://www.ebi.ac.uk/interpro/entry/IPR011017
